ZNF140 (zinc finger protein 140)
Homo sapiens, ChEA3 tissue library, ovary

Content: genes co-expressed with the factor in samples of this tissue

Co-expressed genes (300):
UFL1, STXBP3, ZNF204P, MYNN, FASTKD2, ZNF268, ZNF84, FAM204A, CIBAR1, MAP9, TRAM1L1, HCFC2, GABPA, SF3B1, ZNF676, IFT52, ALG6, TMED2, VRK2, SPAST, PCNP, FOXN2, FASTKD3, MED21, BBX,
SLC35A5, SCAF11, ZNF410, MORC3, TBC1D19, TBC1D15, ARL14EP, LMBRD1, ZNF107, MIER1, CDC42, TIA1, FBXO3, API5, ZNF322, ZNF879, ZNF501, FANCL, CREB1, CGGBP1, ZNF32, MOB1A, TMEM33, ZNF138, RRAGB,
RNF138, LAMP2, ZNF649, NUDT12, ZNF709, USP15, TMEM128, ZNF626, SLC30A7, ZNF85, PPP1CB, TMBIM4, ZNF730, ARFIP1, ZNF254, BLTP3B, ZNF701, OSBPL8, MRPL42, UBE2D3, ZNF451, DCUN1D1, ZNF680, LIN7C, CRNKL1,
IKZF5, ZNF420, HNRNPLL, MANEA, TWF1, UBXN4, ZFR, KLHL27, ZMPSTE24, MEAF6, FBXL3, ZNF443, TMEM87A, POT1, RNF141, PEX13, KATNBL1, MTERF3, ELF1, RIF1, ABHD13, ERGIC2, GORAB, MARCHF7, TMEM230,
SRP9, CCNT2, SLC30A6, TMEM50B, ZNF681, MTNAP1, BBS10, TAF7, LAMTOR3, ZMYM2, GPBP1, AZIN1, PYURF, SLC25A46, ASNSD1, PRPF40A, RLF, DPY19L4, PIGC, FRS2, RO60, ASF1A, CGRRF1, SPATA7, ZNF880,
SBNO1, ZNF700, TEFM, TXNL1, SCYL2, SRSF6, STAM2, LZIC, SRSF3, MOB4, SINHCAF, ZNF93, PREPL, CACUL1, PDCD10, HAT1, RNF13, SLC71A1, NBN, ARL1, BRWD1, THNSL1, CFAP97, SMARCAD1, OSGEPL1,
PPP4R3B, TMEM184C, ITCH, MFF, SNX16, NDUFS1, TBK1, COMMD3, CTD-2666L21.1, VN1R85P, NEDD1, ARMC8, ZNF148, MRPS35, PHTF1, TFAM, SLC35A1, ZNF468, ZNF816, SHOC2, MAT2B, PMS1, SC5D, ZNF271P, EEA1,
ZNF98, NOL8, CALM2, TENT2, HBP1, CCNC, SEC22A, RINT1, TRAPPC13, BROX, ZNF600, CFAP36, STK17B, PTEN, TSTD2, ZNF780B, MAPK8, FPGT, BTBD8, PAN3, CEP20, ZNF708, DDX50, GABPB1, CT45A11P,
H3-3A, ELMOD2, OMA1, RP11-611L7.2, DENND4A, FSCB, RBBP4, YTHDF2, MAGT1, ATP6AP2, CUL5, ZNF544, TSN, CAPN7, ZMYM1, FBXL4, PGGT1B, KRIT1, MFSD8, PPHLN1, RAB14, PSMD10, DYNC2LI1, POLR2M, ZMYM5,
TRMT10C, ARPC5, MMADHC, PUM2, SMARCE1, COP1, CTDSPL2, ZNF528, RP11-530N7.2, VPS29, PNRC2, ZNF606, MSANTD4, SUB1, ZNF729, SAMTOR, CARF, ZNF92, SUGT1, IFNG, LINS1, FASTKD1, HSD17B12, WDR43, FAM133B,
ZNF644, VPS50, SKIL, ZBTB41, ZMYM6, SUMO1, ZC3H14, TDRD7, MSANTD2, PLEKHF2, ZNF711, ZBTB33, CEBPZ, C3orf38, STRBP, C1D, PPM1A, TMED10, NCK1, TRMT1L, COPB1, ZNF182, HIBCH, PRKRA, AC013410.1,
TMEM267, ZNF800, AP5M1, KANSL2, TMTC3, CD164, RBBP9, ORMDL1, TGDS, VEZF1, RP11-578O24.2, SCP2, COMMD2, SYPL1, GGPS1, SKIC3, CAND1, IQCK, KYAT3, FEM1B, DCK, PTCD3, ATRAID, SPART, FCHO2
